Organism: Saccharomyces cerevisiae S288C
Source: Gene Ontology annotations
Aspect: cellular component
Evidence codes: IBA biological aspect of ancestor; IDA direct assay; IEA electronic annotation; IPI physical interaction

Genes annotated directly (8):
- NSE5: part of, IDA PMID:15738391; IPI PMID:15738391
- NSE1: part of, IDA PMID:15738391; IPI PMID:15738391; IEA; IBA
- NSE4: part of, IDA PMID:15738391; IPI PMID:15738391; IEA; IBA
- NSE3: part of, IDA PMID:15738391; IPI PMID:15738391
- SMC6 (DNA repair protein SMC6): part of, IDA PMID:15738391; IPI PMID:15738391; IBA
- KRE29: part of, IDA PMID:15738391; IPI PMID:15738391
- SMC5 (DNA repair ATPase SMC5): part of, IDA PMID:15738391; IPI PMID:15738391; IBA; IEA
- MMS21 (SUMO ligase MMS21): part of, IDA PMID:15738391; IPI PMID:15738391; IEA; IBA

GO term: Smc5-Smc6 complex
A conserved complex that contains a heterodimer of SMC proteins (Smc5p and Smc6p, or homologs thereof) and several other proteins, and is involved in DNA repair and maintaining cell cycle arrest following DNA damage. In S. cerevisiae, this is an octameric complex called Mms21-Smc5-Smc6 complex, with at least five of its subunits conserved in fission yeast and humans.
Identifier: GO:0030915
Parent terms: is a SUMO ligase complex; part of condensed chromosome
